Disease: Neoplasms, Second Primary
Species: Homo sapiens
Database: DisGeNET, all sources
UMLS: C0085183
Class: Neoplastic Process

Score 0.3 or more (6):
RAD9A, CSF3, DAPK1, GSTM1, PML, RARA

Score below 0.1, mostly text-mined (38):
- TP53 (tumor protein p53)
- BRCA1 (BRCA1 DNA repair associated)
- CALCR (calcitonin receptor)
- CALR (calreticulin)
- SLC6A8 (solute carrier family 6 member 8)
- XRCC3 (X-ray repair cross complementing 3)
- B2M (beta-2-microglobulin)
- PRDM1 (PR/SET domain 1)
- BRCA2 (BRCA2 DNA repair associated)
- CDKN2A (cyclin dependent kinase inhibitor 2A)
- CDKN2B (cyclin dependent kinase inhibitor 2B)
- DDIT3 (DNA damage inducible transcript 3)
- ERCC2 (ERCC excision repair 2, TFIIH core complex helicase subunit)
- IGH (immunoglobulin heavy locus)
- KRAS (KRas proto-oncogene, GTPase)
- KMT2A (lysine methyltransferase 2A)
- MT1A (metallothionein 1A)
- MTHFR (methylenetetrahydrofolate reductase)
- NBN (nibrin)
- NTRK1 (neurotrophic receptor tyrosine kinase 1)
- PDGFRA (platelet derived growth factor receptor alpha)
- PSMB6 (proteasome 20S subunit beta 6)
- PTGS2 (prostaglandin-endoperoxide synthase 2)
- RIT1 (Ras like without CAAX 1)
- XRCC1 (X-ray repair cross complementing 1)
- YY1 (YY1 transcription factor)
- ZAP70 (zeta chain of T cell receptor associated protein kinase 70)
- BAP1 (BRCA1 associated deubiquitinase 1)
- GDF15 (growth differentiation factor 15)
- CHEK2 (checkpoint kinase 2)
- SMUG1 (single-strand-selective monofunctional uracil-DNA glycosylase 1)
- IGHV3OR16-7 (immunoglobulin heavy variable 3/OR16-7 (pseudogene))
- IGHV3-69-1 (immunoglobulin heavy variable 3-69-1 (pseudogene))
- DLL1 (delta like canonical Notch ligand 1)
- RTEL1 (regulator of telomere elongation helicase 1)
- CDKN2B-AS1 (CDKN2B and CDKN2A antisense cis and trans regulatory RNA 1)
- LOC102723407 (immunoglobulin heavy variable 4-38-2-like)
- LOC102724971 (putative V-set and immunoglobulin domain-containing-like protein IGHV4OR15-8)
